Organism: Mus musculus (genes given as human orthologs)
Source: Harmonizome dataset MPO Gene-Phenotype Associations
Set type: phenotype
Association: gene-phenotype associations from phenotyping studies of knockout mice
Measurement: association by various assays depending on phenotype

Genes (11):
- CRIPTO (cripto, EGF-CFC family member)
- FOXA2 (forkhead box A2)
- FOXH1 (forkhead box H1)
- HES7 (hes family bHLH transcription factor 7)
- LDB1 (LIM domain binding 1)
- MIB1 (MIB E3 ubiquitin protein ligase 1)
- NODAL (nodal growth differentiation factor)
- OTX2 (orthodenticle homeobox 2)
- POFUT1 (protein O-fucosyltransferase 1)
- TBX6 (T-box transcription factor 6)
- VANGL2 (VANGL planar cell polarity protein 2)

Set: fused somites
a defect in which there is an appearance of a single enlarged somite resulting from partial or complete fusion of the two somitic anlage (Mammalian Phenotype Ontology, MP_0011733)
Link: http://www.informatics.jax.org/searches/Phat.cgi?id=MP:0011733
